Gene set: RH-30
Species: Homo sapiens
Database: Enrichr library DepMap CRISPR GeneDependency CellLines 2023
Set type: genes whose CRISPR knockout reduces the fitness of a cancer cell line
Resource: https://depmap.org/

Genes (385):
BCL9, ADAMTS1, ANKRD17, EFNA3, FKBP1A, BRCA1, TUBE1, DNAJB12, NDUFB4, SEPSECS, FAAP24, NADK, MARCHF9, MRPS30, COX18, CENPX, UQCC3, EMSY, ITM2B, VPS4A, CCDC137, MSRB1, TAC4, PCBD2, SCARB1,
HEATR6, SLC2A1, POC1A, H2AC25, SMARCA4, MMGT1, PYM1, MRPL23, NDUFA6, NDUFV1, SLC25A26, ZFC3H1, DPH2, ZC3H13, TMEM181, PMVK, MRPL24, EPC2, MRPL15, SMS, CYB561D1, MYCN, TRIM45, TIPRL, PSTK,
UQCR10, MUC17, LIX1, MTF1, HEXIM1, FAM50A, IGF1R, MRPL17, MED19, SLC35B2, KXD1, LENG8, CDCA3, KRTAP4-9, CPAMD8, KIAA1143, AKIRIN1, NUDT17, SOX9, MRPL40, IP6K3, KNTC1, CACNG2, PDCD6IP, TMEM178A,
COA7, CASC3, DARS2, TEDC2, COQ2, ATIC, ARID2, GPI, SLC25A51, ATP5PF, AURKAIP1, MRPL58, POLE3, WDR48, ARL8B, SEC62, NUDT16L1, NDUFB6, ATP5MK, UNC45A, KRT34, LARS2, LAMTOR1, CENPB, STXBP3,
PROCA1, CLPX, VMO1, LSM12, NDUFB11, SLC25A10, MARCHF5, TIMM8A, EIF5AL1, HJV, DERL2, DNM3, ADPRS, RTTN, RARS2, STAMBP, NAA30, MRPL48, CCNL2, SRRD, ASPM, TSC22D2, HOMER3, PARS2, NAF1,
GLRX5, SMG8, CUL2, GLI1, FDFT1, NDUFAF4, EPOP, EIF4E2, MCMBP, CXXC1, NPM3, AQP1, BTBD9, LRCH3, TEN1, PSMF1, KCTD10, STN1, LCE3A, SOFU1, ABHD11, KRAS, KLHL27, TUBA1A, NDUFA13,
ATP5PO, MTO1, ACD, MDH2, NOA1, NDUFV2, PTH2, PIGY, FARS2, DDN, CYC1, MRPL50, SLC30A9, CLDN19, CKS2, TMEM80, ATMIN, SEPHS2, MYOD1, KDM5A, MRPL14, PEAK3, C2orf68, LMNB1, TCAF1,
TMA7, KRT35, SETD5, RNASEH2C, LIN28A, SETD1B, FAHD2B, GATAD2A, WARS2, UQCRB, HNRNPD, SIGLEC11, RBM33, COG4, MICOS10, TDRKH, SIVA1, UNC50, IMPDH2, ATP6V0E1, NDUFC1, MT2A, MTRF1L, TIMMDC1, LYRM2,
TSFM, UQCR11, NIPBL, PAX3, BRAT1, SNRNP48, USE1, HTRA2, ARHGAP11A, RAB43, TADA2A, FOXO1, VPS54, GATB, WASF2, HEMK2, CHTF18, RSPH9, POLG2, FPGS, RUNX2, PYURF, ARMC10, ZBTB39, PTP4A2,
NDUFA8, MAL, MAST1, HNRNPA1, SLC25A1, KDM8, TSLIG3B, SLC25A5, CLEC4G, KIF18B, JMJD6, RFC1, CLPB, HAPSTR1, METTL1, TUBG2, MRPS31, ADSS2, TMEM242, GATC, NCDN, CDC25A, GLRX3, STAC3, ZNF575,
H1-2, TKT, CDK2AP2, MRPS6, PTOV1, INTS15, EPN3, INHBE, TTC22, METTL17, FOXL2, ERAL1, XRCC1, ZEB2, CBLL1, EHBP1L1, PPP1R3E, UBAP2L, FIS1, PDHB, TEFM, MRPS18B, MINDY2, UMPS, PIK3CA,
BCDIN3D, TUFM, NR2C2AP, VPS53, RAB6A, UBE2G2, H3C4, SIX1, CTXN1, LUC7L2, P3H1, ZNF143, SYNCRIP, AMY2A, NDE1, SMIM3, COXFA4L2, MTFMT, RRAGA, MED10, COX11, NAA38, CARS2, MRPL18, OR7G2,
SLC35D2, MRPL46, SLIRP, NDUFAF3, C1QTNF4, ZFAND3, TOX4, MRPL44, ANXA8L1, FANCF, SPPL2C, RPP25L, PDE12, ARHGAP21, TENT4B, SOWAHC, PKDCC, POLR3D, PRKAR1A, EIF3L, KCTD5, CRABP2, MRPL54, H3C10, TCF7L1,
NXT1, RPS6KB1, REXO2, RCC1L, PTCD1, LIAS, ASIC1, NDUFS2, FOXRED1, TRUB2, SPCS1, PRDX2, TRNAU1AP, ATP5ME, CACNB3, GIPC3, PHF12, NSMCE1, NFKBIE, LLPH, BAP1, ASCC3, CROCC, MRPS26, SLC25A42,
TXNRD1, HEATR3, C1QBP, SELENOI, ZMAT1, TBC1D10B, HOXB8, PTK2, BRI3, PSMG1, SPAG5, DDX28, NISCH, ZFP36L2, COPS9, NAA35, FAM222B, MRPL16, IDH3A, ENDOG, STT3A, UBE2Q1, FAM89B, RLIM, SLC17A6,
MRPL9, HIPK1, DEFB129, ZNRD2, WDTC1, MAPK14, NCOA1, IRS1, MIOS, PET117
